Organism: Gallus gallus
Source: miEAA, MirGeneDB node locus precursor

microRNAs (36):
gga-mir-101-1, gga-mir-101-2, gga-mir-126, gga-mir-1329, gga-mir-132a, gga-mir-138-1, gga-mir-138-2, gga-mir-143, gga-mir-144, gga-mir-145, gga-mir-147, gga-mir-155, gga-mir-1788, gga-mir-193a, gga-mir-193b, gga-mir-194, gga-mir-200a, gga-mir-200b, gga-mir-202, gga-mir-203a, gga-mir-21, gga-mir-212, gga-mir-215, gga-mir-216a, gga-mir-216b,
gga-mir-22, gga-mir-223, gga-mir-338, gga-mir-365-1, gga-mir-365-2, gga-mir-429, gga-mir-451, gga-mir-455, gga-mir-456, gga-mir-499, gga-mir-551

microRNA set: Vertebrata
